autosomal recessive limb-girdle muscular dystrophy type 26
Rattus norvegicus, Rat Genome Database disease ontology annotations

An autosomal recessive limb-girdle muscular dystrophy characterized by adult-onset weakness that primarily affects the proximal muscles of the lower limbs that has material basis in homozygous mutation in the POPDC3 gene on chromosome 6q21.

Identifier: DOID:0061131
Synonyms: autosomal recessive limb-girdle muscular dystrophy-26; LGMDR26
Parent terms: is a autosomal recessive limb-girdle muscular dystrophy
Evidence codes: ISO sequence orthology

Genes annotated directly (1):
- Popdc3 (popeye domain cAMP effector 3): ISO from OMIM
